GO term: regulation of cilium beat frequency
Species: Rattus norvegicus
Database: Gene Ontology annotations
Description: Any process that modulates the frequency of cilium movement, the directed, self-propelled movement of a cilium.
Identifier: GO:0003356
Synonyms: regulation of microtubule-based flagellum beat frequency
Parent terms: is a regulation of cilium movement
Child terms with annotated genes: regulation of cilium beat frequency involved in ciliary motility (9)
Aspect: biological process
Evidence codes: IBA biological aspect of ancestor; IEA electronic annotation; ISO sequence orthology; ISS sequence or structural similarity

Genes annotated directly (4):
- Ccdc40 (coiled-coil domain 40 molecular ruler complex subunit): acts upstream of or within, ISO | involved in, IEA; ISO
- Cfap206 (cilia and flagella associated protein 206): involved in, ISS; IBA; IEA; ISO
- Cfap43 (cilia and flagella associated protein 43): involved in, IEA; ISO
- Dnaaf1 (dynein, axonemal, assembly factor 1): involved in, ISO

Genes annotated directly: acts upstream of or within, ISO (4):
- Ccdc39 (coiled-coil domain 39 molecular ruler complex subunit)
- Dnah11 (dynein, axonemal, heavy chain 11)
- Odad2 (outer dynein arm docking complex subunit 2)
- Spag6l (sperm associated antigen 6-like)

Further genes annotated to more specific terms (9):
- Ttll6 (tubulin tyrosine ligase like 6)
- Bbs1 (Bardet-Biedl syndrome 1)
- Cfap45 (cilia and flagella associated protein 45)
- Gas2l2 (growth arrest-specific 2 like 2)
- Mkks (MKKS centrosomal shuttling protein)
- Cfap20 (cilia and flagella associated protein 20)
- Catsper1 (cation channel, sperm associated 1)
- Bbs2 (Bardet-Biedl syndrome 2)
- Bbs4 (Bardet-Biedl syndrome 4)
